# DNA strand elongation

Organism: Mus musculus
Source: Gene Ontology annotations
Aspect: biological process
Evidence codes: IEA electronic annotation; ISO sequence orthology

The DNA metabolic process in which an existing DNA strand is extended by activities including the addition of nucleotides to the 3' end of the strand.

Genes annotated directly (1):
- Tert (telomerase reverse transcriptase): involved in, IEA; ISO

Further genes annotated to more specific terms (18):
Dna2, Mcm7, Nbn, Mre11a, Mcm4, Pole3, Pold2, Dclre1b, Pcna, Pole, Gins1, Lig1, Pola1, Mcm3, Lig3, Rfc3, Pold3, Rad50

Identifier: GO:0022616
Parent terms: is a DNA metabolic process
Child terms with annotated genes: DNA strand elongation involved in DNA replication (14); telomeric 3' overhang formation (4)
